Human alphaherpesvirus 3 envelope glycoprotein E (gene: ORF68)
Homo sapiens, Enrichr library Virus-Host PPI P-HIPSTer 2020

Set type: human proteins that interact, or are predicted to interact, with a virus or viral protein
Resource: http://phipster.org/

Genes (33):
- B2M (beta-2-microglobulin)
- SRC (SRC proto-oncogene, non-receptor tyrosine kinase)
- STAT1 (signal transducer and activator of transcription 1)
- TTN (titin)
- YWHAB (tyrosine 3-monooxygenase/tryptophan 5-monooxygenase activation protein beta)
- GSK3B (glycogen synthase kinase 3 beta)
- CD8A (CD8 subunit alpha)
- HLA-DMA (major histocompatibility complex, class II, DM alpha)
- YWHAZ (tyrosine 3-monooxygenase/tryptophan 5-monooxygenase activation protein zeta)
- ATM (ATM serine/threonine kinase)
- ITGA4 (integrin subunit alpha 4)
- YWHAH (tyrosine 3-monooxygenase/tryptophan 5-monooxygenase activation protein eta)
- CDK2 (cyclin dependent kinase 2)
- SFN (stratifin)
- LILRB2 (leukocyte immunoglobulin like receptor B2)
- EGFR (epidermal growth factor receptor)
- CSNK2A1 (casein kinase 2 alpha 1)
- TRIB3 (tribbles pseudokinase 3)
- LILRB1 (leukocyte immunoglobulin like receptor B1)
- ARHGEF4 (Rho guanine nucleotide exchange factor 4)
- UBC (ubiquitin C)
- YWHAG (tyrosine 3-monooxygenase/tryptophan 5-monooxygenase activation protein gamma)
- VCAM1 (vascular cell adhesion molecule 1)
- YWHAE (tyrosine 3-monooxygenase/tryptophan 5-monooxygenase activation protein epsilon)
- BRCA1 (BRCA1 DNA repair associated)
- KIR3DS1 (killer cell immunoglobulin like receptor, three Ig domains and short cytoplasmic tail 1)
- YWHAQ (tyrosine 3-monooxygenase/tryptophan 5-monooxygenase activation protein theta)
- HLA-DRB1 (major histocompatibility complex, class II, DR beta 1)
- A8MT79
- TAPBP (TAP binding protein)
- FN1 (fibronectin 1)
- STAT3 (signal transducer and activator of transcription 3)
- GRB2 (growth factor receptor bound protein 2)
